Organism: Rattus norvegicus
Source: DrugCentral

Targets (5):
- Abcb11 (ATP binding cassette subfamily B member 11): pIC50 5.7; transporter
- Akr1b1 (aldo-keto reductase family 1 member B1): pIC50 4.879; enzyme
- Cisd1 (CDGSH iron sulfur domain 1): pIC50 6; unclassified
- Maob (monoamine oxidase B): pKi 5.68; enzyme
- Pparg (peroxisome proliferator-activated receptor gamma): pIC50 6.15; transcription factor

Compound: pioglitazone
